Organism: Homo sapiens
Source: Enrichr library PhenGenI Association 2021
Set type: genes mapped to variants associated with a trait
Resource: https://www.ncbi.nlm.nih.gov/gap/phegeni

Genes (1127):
DNAH2, LOC101930434, ASS1P14, VIT, RPL6P18, PDS5A, TSG1, TMEM170B, SLC1A1, MKRN1, EPHA7, NMNAT1P2, SLC22A6, FOXN2, CRISP2, ACTR1B, HMGB3P16, RPS3AP1, BOD1, AK4P3, LINC00472, TRK-TTT2-1, THEMIS3P, AGBL1, RNU6-36P,
ASB3, RPL17P14, HSPD1P22, GRIK2, FOXP4-AS1, CETP, BARX2, HERPUD2, EBF1, NPR2, NAA25, IL38, RBMS3, CEND1P1, MTND5P30, CHORDC1, LINC00494, RPL21P46, C10orf143, EYA1, CNTNAP2, MIR3122, TIMM9P3, MSH2, TUNAR,
RAB19, WNT11, DCLK1, PLAUR, CA12, OSTN, PLCG2, LOC100996630, ULBP1, H3C8, LOC730100, DOCK1, SPHKAP, ARF4P4, PLA2G4F, PLCE1, FRMD4A, LPL, HDC, LINC00693, MRPS21P6, LOC401478, RPL12P40, GRID2, UBA52P6,
NRBP1, PLA2G4D, PPIEL, RPL15P15, SLC5A12, CADPS2, GRIK4, GCKR, KRT19P1, GALNT12, SPINK2, NSMCE2, ULBP2, DAB1, DGCR8, PLPP3, ARF4P5, MFHAS1, SRCIN1, CDK7P1, MIR100, EIF4EBP2P3, WBP2P1, MTND2P21, POC5,
GPALPP1, SSBP3, MYF5, LMNA, CHN2, TMEM132E, ZDHHC21, SSPN, GFRA2, PCSK2, SNX10, ADAMTS12, CRPP1, TMX4, TRP-AGG2-2, ITIH5, RUNX1, TRIM29, ATG3P1, INTS7, NGF, MRPS17P3, DAAM1, CER1, LINC01099,
KRT18P38, HPS4, PDE4D, HAO1, CHD2, HERPUD1, IGSF5, NOL4, RPS15AP30, CUX1, RPL35P9, EHF, TAT, GRM5, GATA6, WNK1, MIR135A2, PPP2R5A, SDCBPP1, SPATA8, ELF2P4, IFITM8P, DCC, FRK, MIR6761,
KRT85, EXOC5P1, MTND2P8, RBBP5, THAP12P7, SMARCE1P1, PNP, FLT1, ONECUT1, CYCSP17, RPL3P3, RPL13AP24, NINJ2, SALL3, LINC00426, HLF, TMEM114, RPL7AP18, LOC101928269, HDGFL1, RPL30P9, ISCA1P2, RPL5P15, KCNE2, ALDH2,
SHB, RPS26P51, DICER1, JPH1, LPA, RBM48P1, RPS6P12, SNX29, LOC101928694, GAPDHP50, CCNE1, POU3F2, TMEM105, THBS4-AS1, KCNIP4, E2F8, PALLD, ATP10A, DCPH1, LOC102723344, CYCSP27, PANK3, LINC00906, SPTB, UBA52P7,
LARP1BP1, C3orf80, RNASE10, FTH1P5, LHFPL3, KIAA1549, HSD52, RPL18P8, RPS17P12, LINC01019, LTBP1, MARK2P11, PA2G4P2, CCDC170, SMIM21, MIR4533, LINC00310, LOC102724553, RAP1GAP2, PROCR, FLJ31662, SRGAP3, FGD4, RPS2P25, MTND2P30,
ZNF848P, DYNAP, LOC101927575, SLC24A2, SLCO1B1, INSYN2B, RPL22P10, ADSS2, TMEM97P2, TNRC6A, ITGB6, SUMO2P6, KCTD2, MX1, RPL22P7, LOC101928478, ATP2B2, RPL23AP81, HSPB8, PPIAP19, TMEM161B, GUCY2D, ASIC2, HMGB1P38, BCAN,
MBNL1, ZNF703, DDX18, ATP2B1, KCNB2, ELOVL7, LAMA1, GPC5, DCDC2, SUPT3H, MAPKAPK5-AS1, PHACTR2, MELTF, PSMF1, FA2H, DPPA5P3, LINC01002, RDH14, GPR156, CREB3L2, CDC5L, CRPPA, NKAIN3, C16orf82, RNU105B,
CTAGE1, MTHFD1L, FMN2, MTND2P7, BCAS3, ANXA13, KCNH1, KIF2B, RNY5P3, PRSS12, CAMTA1, PPIAP22, ELK3, DISC1FP1, AASDHPPT, PELI2, DIP2A, DSCAML1, RAC1P1, LIPT2, F5, PCNX2, LINC01247, NAALADL2, ERN1,
NT5C1B, GLIS3-AS1, LINC02915, CENPF, R3HDM2P2, MBD2, OBI1, RPL18AP17, RPL29P32, APOD, RPLP0P7, CCT6P5, RALYL, IRX2-DT, HTR7, PLCB4, MIR297, TPT1P13, PPM1K, LY6S-AS1, RPL6P25, HSD3B2, TCL1A, MGAT5, ACAT1,
SPATA2P1, KCNG3, ETFBKMT, HMGB3P25, HMGB1P17, MIR4642, LNX1, RPL34P3, HHLA2, ST8SIA2, TECRL, ATP6V1G1, C2CD4C, TEAD3, BNIP3, FAM13C, LPAL2, RPL36P1, TRIB1, THSD7B, WDR72, ETV6, LOC102724957, STEAP2-AS1, PRKG1,
BCAT1, BSX, SURF6, SLC44A2, RPS2P38, LINC00898, SLIT2, LMBRD1, COBLL1, FOXQ1, DBH, ME2P1, LINC01254, ACSL1, KNG1, RPL35AP21, RPS8P8, CIBAR1P2, BACH2, BANP, CFAP20DC-AS1, HSPA8P5, TRABD2A, RGP1, GAB1,
PTPDC1, FMO11P, MATCAP2, COX4I1P2, WDR59, PPIGP1, SRSF10P2, HPSE2, RNA5SP478, CLDN17, IMPA2, FABP5P10, GALC, BTBD3, SEC24A, KCNJ2, BIVM, TEK, HIGD1AP18, RN7SKP3, ZFAT, FKBP1AP4, ALDH1B1, FIBIN, MIX23P1,
AJAP1, PDCD6IP, TMEM81, MIR744, CABLES1, PIP4K2A, MC4R, CSMD3, HMGCR, SCHLAP1, PCDH7, TMEM100, ACAN, EGLN3, JPH3, ERO1B, HIGD1AP2, DNAH12, LOC101928272, FADS1, MIR924HG, STARD9, TOM1L1, LINC01567, RPS27P10,
COPS5P1, RPL6P12, RNA5SP198, CERT1, KRT18P12, FHIT, USP38, TBX3, YTHDF3, MTND3P4, LHCGR, NEK1, TAF5L, CD70, CHRM1, TGFBI, CD44, TFAMP2, MAPRE1P2, PLEKHG1, FUT8, KRT18P63, CHD3, SPATA13, KCNT2,
REXO4, SILC1, FMO10P, PSMD6, NFU1P1, SLC26A11, RPL23AP56, GLRX3, LINC00708, SNRPN, SLC35F2, RPL15P2, STAB2, LINC01512, MIR1269A, DPP10, TTC22, CELSR2, RPL19P8, HMGN1P11, TMEM245, TMSB4XP8, TEAD4, RNASE4, RPL3P9,
CDH13, CRNDE, CDH6, RYR3, RPS4XP19, PCP4, HNRNPA1P64, ZNF469, MTND1P24, RNY5P4, CRYBG1, FGF12, RN7SKP6, RPS2P31, TGM6, RREB1, EPHB1, SGCD, PROSER2, ITPK1, STEAP1B, GAPDHP71, PDK1P1, CNNM2, SUMO2P5,
ADAMTS13, ERI3-IT1, PITPNC1, TMEM260, TBC1D1, LINC00702, MIR8062, LINC00606, SLC6A6P1, PDK1, PPARGC1A, APOC1, RPL26P31, MIR185, PAN3, ANKRD20A18P, LRP1, ADTRP, RPS17P6, NKAIN2, RAI1, AMZ2P1, PKIA, NR4A2, IFT80,
DFFBP1, ATOSA, LOC101927960, CCNH, KIF26A, GSK3B, PROX1-AS1, PTPRD, PHLPP1, CST13P, RPL32P8, AK5, TRABD2B, RPL21P106, BTF3P7, POLK, SDC2, NFIC, GUCY1A2, IL1RN, SMARCA4, SNRPEP5, PYDC2, FERD3L, LDB2,
LY6E, DYNLL2, OTOG, RPS3AP10, RNA5SP255, H2BC9, AKR1B1P6, KRT18P24, NUDCD1, PCCA, NFIA, ST13P20, PSMD7, ALKBH8, RNA5SP87, RSU1, LINC00348, FUNDC2, ATP6V0E1P4, LOC101929452, NOM1, EDNRA, PARS2, RPL7AP57, USP49,
KRT8P7, KCNK9, EEF1A1P14, RPL15P22, SSR1P1, ATP2A3, KRT82, ATP8B4, RABEPKP1, MINDY2, LINC02113, GOLM2, PDE4B, LINC01122, ATP5MGP4, TSPAN2, MAML3, SLC35D4, BARX1, CMAHP, LINC00670, NFIL3, RPL7AP56, GATA2, CNOT12,
APCDD1, RAB38, ANKRD6, BRME1, GRAMD4, ADD1, MIR378C, FOXF2, VN2R11P, DERL3, E2F3, CNTNAP5, CELSR1, NRG1-IT1, LINC00290, ZNF516, TYW1B, MBD5, ALPG, DNAJC1, ZDHHC22, JAKMIP3, MIR4532, STON1-GTF2A1L, ERICH1,
PTPRC, LINC01276, PAICSP2, TCF7L2, MRPL58, ADAMTS2, SLC2A11, FTO, RHAG, PCDH19, KRT83, BAZ1B, SMPD1, KCNS3, TERB2, MMD, RPA1, QRICH2, PDE7B, PARK7, GLRA1, AGER, GNA13, DDX3P3, LINC00460,
TRPC4, SIAH1, PTMAP6, BCL2, VN1R18P, IZUMO3, OAF, ITPR2, RPL21P111, AXIN2, RPL21P59, ERI3, CDKAL1, ADGRG3, LINC00458, DNM1P37, TAS2R1, TBC1D16, CUBN, MSNP1, RPS27P18, SIK3, YAE1, METTL16, VDAC1P12,
OR1H1P, C1QL1, MIR3658, KIF2A, PAPSS1, LIN7A, CLXN, HSPE1P16, USP3, ECHDC3, ASTN2, IRGC, STYXL2, TTLL8, NPR3, RPS3AP49, LINC00558, NXT1, UBR4, PGBD4P8, MRPL50P4, URI1, TAF9BP2, APOB, JAG2,
DCTD, CRAT37, SLC6A11, ADGRL3, SYT10, MICAL2, SNRPGP2, LINC00922, PSD3, IFFO2, DIS3L2P1, LINC02694, CRAMP1, BRAP, RPSAP23, GAMTP2, LINC00320, RALA, TBC1D20, L3MBTL4, HDAC9, TMEM163, FAM149A, EEF1A1P43, HS3ST4,
SH3GL2, ASCC3, COXFA4P2, PMM2P1, CCL1, WDFY4, CHST4, HNRNPA1P4, RNA5SP271, DCAKD, RNA5SP63, MIR4468, TTLL5, DTNBP1, NME7, NOC3L, TSHZ2, SORD2P, CAPN3, MOCS1P1, PROX1, TAF4, RPL29P19, SAMD12, TMPRSS2,
NACC2, MSLN, SNTN, KCNK17, UXS1, REEP5, CIAO3, SPTY2D1, LINC01020, RNU6-82P, MIR8056, ANO10, MIR31, CDH10, NALF1, LINC01111, PSRC1, HAO2-IT1, OR6X1, LUZP2, MIR4785, CCT6B, GARIN1B, RUNX1-IT1, RASEF,
CTTN, CNNM1, HIVEP1, VIP, MARCO, DNAJA1P4, RPL6P10, SAMM50P1, ZNF831, RPS3AP32, RPL5P17, LPIN3, TRIM8, EEPD1, ZSWIM5P3, THA1P, CHRM5, CSRP3, SLN, IRX3, DOCK2, MTND1P5, GXYLT1, TUBB4BP7, ZNF804B,
SMAD9, LINC01134, SENCR, LINC00299, FLRT2, ADGRF1, LINC01029, MYRIP, OR10J6P, CNTN5, TMEM132E-DT, SHF, UBE2WP1, PHACTR1, ZC3HC1, RPL23AP33, FRMPD1, H3P6, ABLIM1, SFMBT2, CCDC34, ANG, KAT2B, MGC34796, TLN2,
KRT8P37, NRG2, PLCE1-AS1, ZNF23, C4orf51, RAB4A, EXOSC3, PTH2R, PIGUP1, NPIPB5, DPPA3, KIRREL3, FCRL4, CACNA1C, CPS1-IT1, KCNQ3, CNTN2, GYG1P2, NRG1, ATXN1, ADGRB3, BBOX1, ZPLD1, TEX47, TENM2,
ABCC1, HMGB1P18, SEMA5B, ZDHHC13, BAG3, LIPC, OSBPL9P3, GCLC, TTC23, NDUFS5P5, CLIC4P2, C1QL2, NPM1P19, CDAN1, NAV2, NFIB, RPLP2P3, DLG2, FMO9P, ZNF123P, KIF4B, EDARADD, SMARCA2, TUSC1, GRIA1,
KIF26B, MIR3201, COL22A1, FAF1, NR3C1P1, SPSB4, PITX2, NLRP1, PEPD, RPL6P5, KCNH5, EEF1A1P37, UBE2L5, ZC2HC1B, ASB9P1, TENM4, SOCS3, HUNK, VAT1L, LINC00457, LINC01376, SPAG16, CBX3P9, NBEA, TPT1P1,
MPHOSPH6, LINC00861, SUGP1, SOBP, ADARB2, OR1L8, TCF21, RPL36AP26, MAPRE1P1, LOC645949, RNA5SP173, SNORD3P3, COX6A1P1, RNU7-51P, RNA5SP213, SRSF1, LINC01013, TAF1L, FGGY, RFXAP, SHISA6, LINC00934, F11-AS1, CISD1P1, RNA5SP32,
ERRFI1, FGG, HERC6, BMPR1AP2, MAP3K20, TFAP2C, BLZF1, PLCG1, HMCN1, LOC101927998, ISCA1P3, BRINP3, MYO16, SNAR-I, ZNF555, TNMD, NPM1P5, SUCNR1, RPL24P6, MAP3K21, TNFAIP1, VAMP3, TSN, EIF4BP1, TDRD15,
TARS1, SLC39A8, KRT89P, NFKBIA, PTPRG, LINC00707, POGLUT2, ROBO1, MIR548AG2, MAF, PALS2, RNA5SP205, ELMOD1, GRIK1-AS1, ARSJ, RPL3P12, UPK2, MIR4492, KCNK1, SLC36A4, CACNB2, INTU, DMRTA1, RPL34P23, RPSAP56,
RNU7-2P, PLCB1, EPOP, TRPM3, OTUD4P1, KCNJ1, LINC00923, RPS2P34, RNA5SP431, ESR2, MIR7160, ATPSCKMT, ZPR1, UBR3, OSBP2, LOC285423, RPS3AP17, ONECUT2, FECHP1, GRHL1, RPL28P4, BMP8A, TSPAN15, HNF4G, MIR4431,
MTCL1, RPL19P11, KHDRBS3, LINC00536, PLA2R1, ISCA1P6, POLR1F, CDKN2C, ABCA9, RNF220, RNA5SP279, ZCCHC8, CELF2, SYNPR-AS1, NPY, SPMAP2, DCLK2, GPR37, RBBP6, RNF8, ATP6V1G3, OTX2-AS1, TANK, APC, BCL3,
UNQ6494, RIN2, RNF144A, IRX1, ATP6V1C1, RPL7P59, SNRPD2P1, NRCAM, CENPE, ARL2BPP7, MIR3923, SRP19, LINC01182, DUSP18, MIR1302-1, TESPA1, RPS8P3, CMTM8, ICE2P2, CA10, RPL28P1, MIR6078, ABCA12, F2, SLC30A3,
RND3, NFKB1, CLDN23, YWHAZP1, BAIAP3, ITGA6, RPL4P2, PDZRN4, EIF3H, TBX20, EEF1A1P36, FAM163B, TMEM87A, SLC25A1P5, RPL18P11, DSE, CSMD1, TWIST1, LINC01933, SERINC5, PREX1, KCNB1, VEGFA, OSR1, SLC12A2,
WDR12, PID1, LRAT, DTL, ARID1A, EMC7, SCG2, TEX101, COX7A2L, HS2ST1, TNFRSF21, TDRP, CAVIN3, SLC6A15, HABP2, NTM, PHF21A, LINC01164, RPS15AP20, ZFHX3, BUD13, CAMK2D, UBASH3B, PTMAP5, ARL2BPP3,
SMARCE1P4, HSPD1P19, CALM2P1, MN1, TCERG1L, ADCY2, FTH1P3, FRMD3, SORL1, HS3ST5, APLNR, CST8, NECTIN1, PPP6R2P1, RNU7-44P, C8orf48, HS3ST2, MIR4290, BCL2L14, RPS15P6, NDUFS7, KHSRPP1, ATXN2, NMTRL-TAA2-1, CLLU1-AS1,
FSCB, ABO

Gene set: Stroke
